# TG(20:3(5Z,8Z,11Z)/18:4(6Z,9Z,12Z,15Z)/o-18:0)

Organism: Homo sapiens
Source: Harmonizome dataset HMDB Metabolites of Enzymes
Set type: metabolite
Association: protein-metabolite associations by manual literature curation
Measurement: association by literature curation

Genes (34):
- APOA1 (apolipoprotein A1)
- APOA4 (apolipoprotein A4)
- APOA5 (apolipoprotein A5)
- APOB (apolipoprotein B)
- APOC3 (apolipoprotein C3)
- APOE (apolipoprotein E)
- CD36 (CD36 molecule (CD36 blood group))
- CEL (carboxyl ester lipase)
- CES1 (carboxylesterase 1)
- CETP (cholesteryl ester transfer protein)
- CPT1A (carnitine palmitoyltransferase 1A)
- CPT1B (carnitine palmitoyltransferase 1B)
- CPT2 (carnitine palmitoyltransferase 2)
- DGAT1 (diacylglycerol O-acyltransferase 1)
- DGAT2 (diacylglycerol O-acyltransferase 2)
- LIPA (lipase A, lysosomal acid type)
- LIPC (lipase C, hepatic type)
- LIPE (lipase E, hormone sensitive type)
- LIPF (lipase F, gastric type)
- LIPG (lipase G, endothelial type)
- LPL (lipoprotein lipase)
- MGLL (monoglyceride lipase)
- MOGAT1 (monoacylglycerol O-acyltransferase 1)
- MOGAT2 (monoacylglycerol O-acyltransferase 2)
- MOGAT3 (monoacylglycerol O-acyltransferase 3)
- MTTP (microsomal triglyceride transfer protein)
- P4HB (prolyl 4-hydroxylase subunit beta)
- PLB1 (phospholipase B1)
- PNLIP (pancreatic lipase)
- PNLIPRP1 (pancreatic lipase related protein 1)
- PNLIPRP2 (pancreatic lipase related protein 2 (gene/pseudogene))
- PNPLA3 (patatin like domain 3, 1-acylglycerol-3-phosphate O-acyltransferase)
- PNPLA4 (patatin like domain 4, phospholipase and triacylglycerol lipase)
- SLC27A1 (solute carrier family 27 member 1)

Link: http://www.hmdb.ca/metabolites/HMDB51318
